Organism: Escherichia coli K-12 MG1655
Source: iModulonDB, dataset precise1k
Method: independent component analysis of an RNA expression compendium
Expression variance explained: 0.13%

Member genes:
- ykgR (b4671): putative membrane protein YkgR

iModulon: ykgR iModulon
Function: Unknown
Category: Uncharacterized
